Organism: Mus musculus
Source: MSigDB 2026.2.Mm, Mammalian Phenotype Ontology

Members (241):
1700028K03Rik, 1700102P08Rik, 4930447C04Rik, Adad2, Adra1b, Aff4, Agfg1, Agpat1, Ak7, Akap9, Ankrd31, Ar, Arid5b, Asz1, Atf7ip2, Atm, Bard1, Bax, Bend2, Boll, Brca1, Brd7, Brdt, Brme1, Bsg,
Btbd18, Cadm1, Camk4, Ccna1, Ccnb1ip1, Cdc14a, Celf1, Cep250, Cep70, Cga, Chd5, Cib1, CK137956, Cks2, Clpp, Cnbd2, Cpeb1, Crem, Cyp19a1, D1Pas1, Dazap1, Dazl, Ddx25, Ddx4, Dhh,
Dmc1, Dmrtb1, Dmrtc2, Dnmt3c, Dnmt3l, Dynlt2a1, Ehd1, Eif4g3, Elovl2, Fads2, Fancc, Far1, Fbxo43, Fbxo7, Fkbp6, Fndc3a, Gal3st1, Ggnbp2, Gm38999, Gnpat, Gnrh1, Gnrhr, Gtf2a1, Gtsf1, H2ax,
H3f3b, Henmt1, Herc4, Hfm1, Hook1, Hormad1, Hormad2, Hsf2bp, Hsf5, Hsp90aa1, Hspa2, Hspa4, Hspbp1, Ing2, Jam3, Kash5, Kctd19, Kif18a, Kiss1r, Kit, Kl, Klhl10, Lhb, Lhcgr, Lmna,
Lmtk2, M1ap, Mad2l2, Majin, Map2, Map7, Mcm8, Mcm9, Mcmdc2, Mcph1, Mei1, Mei4, Meig1, Meikin, Meiob, Meioc, Meiosin, Mgat2, Mir202, Mlh1, Morc1, Morc2b, Mov10l1, Msh5, Mybl1,
Ndc1, Nkapl, Nme5, Npc1, Nr2c2, Nutm1, Nxf2, Otx1, Pafah1b1, Pafah1b2, Pank2, Papolb, Patz1, Pax8, Pdgfa, Piwil1, Piwil2, Piwil4, Pld6, Pnldc1, Poc1a, Pold3, Ppp1cc, Ppp2r1b, Prdm9,
Prokr2, Psma8, Psmc3ip, Rad21l, Rad23b, Rad51ap2, Rad51c, Ranbp9, Rbm46, Rbm5, Rbmxl2, Rec8, Redic1, Ret, Rfx2, Rnf17, Rnf212, Rnf216, Rpl10l, Rxfp2, Rxrb, Safb, Scai, Scmh1, Septin12,
Setx, Sgo2a, Shcbp1l, Shoc1, Siah1a, Sirt1, Slc19a2, Slc25a31, Smc1b, Sohlh2, Sox30, Spag16, Spag17, Spast, Spata16, Spata22, Spdya, Spidr, Spo11, Ssh2, Star, Stra8, Stx2, Sun1, Swsap1,
Syce1, Syce2, Syce3, Sycp1, Sycp2, Sycp3, Tasp1, Tbc1d20, Tbpl1, Tcfl5, Tdrd1, Tdrd12, Tdrd5, Tdrd6, Tdrd7, Tdrd9, Tdrkh, Tent5c, Terb1, Terb2, Tesmin, Tex12, Tex14, Tex15, Tex19.1,
Top6bl, Topaz1, Trip13, Tsc22d3, Tsn, Tssk3, Ubb, Ube2j2, Ubr2, Ybx2, Ythdc2, Zc3hc1, Zcwpw1, Zfp541, Zfp628, Zmym3

Set: MP_ARREST_OF_SPERMATOGENESIS
block of the process by which spermatogonial stem cells divide and differentiate into spermatozoa
Exact source: MP:0001155
